Organism: Drosophila melanogaster
Source: Gene Ontology annotations
Aspect: cellular component
Evidence codes: IBA biological aspect of ancestor; IDA direct assay

Genes annotated directly (3):
- Gmap (Golgi microtubule-associated protein): is active in, IDA PMID:36103876
- Golgin84 (Golgin-84): is active in, IDA PMID:36103876
- Bet3 (Blocked early in transport 3): is active in, IBA

GO term: cis-Golgi network membrane
The lipid bilayer surrounding any of the compartments that make up the cis-Golgi network.
Identifier: GO:0033106
Synonyms: cis Golgi network membrane
Parent terms: is a bounding membrane of organelle; part of cis-Golgi network
